# lens fiber cell apoptotic process

Organism: Sus scrofa
Source: Gene Ontology annotations
Aspect: biological process
Evidence codes: IEA electronic annotation

Any apoptotic process in a lens fiber cell. Lens fiber cells are elongated, tightly packed cells that make up the bulk of the mature lens in a camera-type eye.

Genes annotated directly (1):
- SIX3 (SIX homeobox 3): involved in, IEA

Identifier: GO:1990086
Parent terms: is a epithelial cell apoptotic process
